microRNA set: DTWD2
Species: Homo sapiens
Database: miEAA, miRTarBase mature

microRNAs (48):
hsa-miR-1827, hsa-miR-1910-3p, hsa-miR-1915-3p, hsa-miR-221-5p, hsa-miR-298, hsa-miR-3129-3p, hsa-miR-3191-5p, hsa-miR-3664-3p, hsa-miR-3929, hsa-miR-433-5p, hsa-miR-4427, hsa-miR-4433a-3p, hsa-miR-4478, hsa-miR-4649-3p, hsa-miR-4680-3p, hsa-miR-4683, hsa-miR-4695-5p, hsa-miR-4726-3p, hsa-miR-4768-3p, hsa-miR-4786-5p, hsa-miR-4793-5p, hsa-miR-4794, hsa-miR-485-5p, hsa-miR-498-5p, hsa-miR-5001-3p,
hsa-miR-510-5p, hsa-miR-512-5p, hsa-miR-5187-3p, hsa-miR-548e-5p, hsa-miR-5571-5p, hsa-miR-5583-5p, hsa-miR-6082, hsa-miR-6502-3p, hsa-miR-6511a-5p, hsa-miR-664a-5p, hsa-miR-665, hsa-miR-6728-3p, hsa-miR-6764-5p, hsa-miR-6778-3p, hsa-miR-6791-3p, hsa-miR-6829-3p, hsa-miR-6836-3p, hsa-miR-6840-3p, hsa-miR-6884-5p, hsa-miR-6888-5p, hsa-miR-7160-5p, hsa-miR-8073, hsa-miR-92a-3p
